Organism: Mus musculus
Source: Enrichr library MGI Mammalian Phenotype 2017
Set type: genes associated with a phenotype

Genes (11):
- Bdnf (brain derived neurotrophic factor)
- Ccdc88a (coiled coil domain containing 88A)
- Chrna7 (cholinergic receptor, nicotinic, alpha polypeptide 7)
- Dbx1 (developing brain homeobox 1)
- Dlx5 (distal-less homeobox 5)
- Drd2 (dopamine receptor D2)
- Gbx1 (gastrulation brain homeobox 1)
- Ip6k3 (inositol hexaphosphate kinase 3)
- Lbx1 (ladybird homeobox 1)
- Mkln1 (muskelin 1, intracellular mediator containing kelch motifs)
- Slc6a8 (solute carrier family 6 (neurotransmitter transporter, creatine), member 8)

Gene list: MP:0003245 abnormal GABAergic neuron morphology
